# PMC2896697-425939.f1.xls-UP-hsa-mir-451

Organism: Homo sapiens
Source: Enrichr library Rummagene signatures
Set type: gene sets mined from supplementary tables of open-access papers
Resource: https://rummagene.com/

Labelled up (13):
- SAMD4B (sterile alpha motif domain containing 4B)
- TSC1 (TSC complex subunit 1)
- PSMB8 (proteasome 20S subunit beta 8)
- CAB39 (calcium binding protein 39)
- GATAD2B (GATA zinc finger domain containing 2B)
- FBXO33 (F-box protein 33)
- YWHAZ (tyrosine 3-monooxygenase/tryptophan 5-monooxygenase activation protein zeta)
- TTN (titin)
- OSR1 (odd-skipped related transcription factor 1)
- VAPA (VAMP associated protein A)
- CDKN2D (cyclin dependent kinase inhibitor 2D)
- EMSY (EMSY transcriptional repressor, BRCA2 interacting)
- AEBP2 (AE binding protein 2)

Study: PMC2896697
